protein transport from ciliary membrane to plasma membrane
Xenopus tropicalis, Gene Ontology annotations

The directed movement of protein from ciliary membrane to plasma membrane.

Identifier: GO:1903445
Parent terms: is a protein transport within lipid bilayer; is a establishment of protein localization to plasma membrane; is a protein localization to plasma membrane
Aspect: biological process
Evidence codes: ISS sequence or structural similarity

Genes annotated directly (2):
- rilpl1 (Rab interacting lysosomal protein-like 1): acts upstream of or within, ISS
- rilpl2 (Rab interacting lysosomal protein like 2): acts upstream of or within, ISS
